Organism: Homo sapiens
Source: ChEA3, Enrichr query co-occurrence library
Content: the 300 genes that most often appear with the factor in gene lists submitted for enrichment analysis

Co-occurring genes (298):
PXDN, NCOA3, HOOK2, BHLHE40, CDKN1A, EGR1, JUN, LRIG1, COL1A1, TINAGL1, FOSL2, EPHA2, FOS, AURKB, NOTCH3, CCN1, GATD3, HHAT, DDIT4, HSPB1, CELSR1, DDR1, JUNB, MYC, PTP4A3,
THBS1, SERPINE1, TAGLN, RARG, CCN2, FLNC, COL5A1, MYL9, TEAD1, AHNAK, GADD45B, SOX9, CCND1, ZFP36L1, PTPRF, ITM2C, IGFBP5, SERPINB8, DDR2, KLF4, VEGFA, ID1, SERPINH1, ITGB4, LMNA,
TPM1, HSPG2, DUSP12, ID3, MMP14, ITGA5, SOX4, HOOK1, CLU, TIMP3, ITGA3, MRC2, LOXL2, SDC4, KRT18, EPAS1, EFNA2, PDLIM7, IER3, ANXA2, ADM, EFNB2, DUSP6, MLF2, FANCA,
PTPN14, ZFP36, FZD2, C1D, SDC1, SMIM29, TGFB2, CDC42EP1, EGFR, TCF7L2, LAMA5, TNFRSF12A, ACTN1, GDF15, WWTR1, SMAD3, ARHGEF17, DLEC1, CNN2, PCDH1, COL4A2, CEBPB, CALD1, PLEC, IGFBP4,
EFNA1, AMOTL2, ADAMTS1, POLR1G, RHBDF1, DSP, CYP1B1, MRTFA, FN1, ATF3, RARA, NES, TNS1, TEAD4, AGRN, COL4A1, GADD45A, ACTA2, BTG2, LONP1, CD44, CREB3L1, TGFB1I1, ITGB5, PALLD,
JUP, KRT8, PKN1, NFIX, FLNB, FZD9, PDGFRB, MMP2, UNC5B, TGFBI, DNPEP, FAT1, GADD45G, NOTCH1, LPAR1, PRSS23, PLXNB1, KLF6, SOCS3, RND3, BCL6, RUNX1, MCAM, TGM2, CAVIN1,
SPHK1, ERRFI1, CCND2, PLK2, YAP1, F2R, LOXL1, DHRS3, ETS1, BCL9L, PLPP3, TNC, LGALS1, IRS2, SMTN, TGIF1, SYNPO, MYOF, COL18A1, IGFBP3, ID2, ETS2, PDPK1, MFGE8, GLI3,
MYH9, CHEK2, PCDHB16, NR2F2, MAFF, CTDSP2, SLC2A1, CNTN1, TCF7L1, PRKCSH, AXL, EDN1, AJUBA, SMAD7, TPM2, FOSL1, NCOR2, GLI2, ZFP36L2, FGFR2, CITED2, COL6A2, NFIA, SPARC, CSF1,
ERBB2, PTK7, PLXNB2, NIBAN2, TRAF3, SMAD6, IRS1, VCAN, SORBS3, NDRG1, FHL2, FBLN1, EPHB3, DUSP5, ZYX, CSRP1, ARID5B, HMGA1, RXRA, GSN, PRNP, HMOX1, PXMP2, BMP1, MYLK,
EMP2, PMEPA1, FGFR3, FOXC1, FSTL1, PGF, NFATC4, DYSF, SLC7A5, DBN1, LTBP1, CAPN2, VIM, NAV2, LAMC1, GPC1, CAV1, CEBPD, ZFHX3, HBEGF, PLEKHG2, COL6A1, TNS2, PIGU, KLF5,
TIMP2, MEIS2, NFIB, PLXND1, DPYSL3, AEBP1, FSCN1, DAB2IP, CNN1, SEMA3F, CRIP2, S100A10, BCAT2, CARD10, NR4A1, FADS1, ANXA1, TM4SF1, SEMA3C, GPC4, SVIL, NELL2, SLC1A5, PGAP3, MEF2D,
GJA1, EPHB4, CXCL12, DPYSL2, IRF1, CRABP2, IGF1R, CEBPA, FGFR1, TNS3, PHLDA1, SGK1, PPL, KDM6B, SOX13, CXCL10, EGR2, EGLN3, TNFRSF1A, IFITM3, PHLDB2, VSIG2, COL16A1

Transcription factor: TEAD3 (TEA domain transcription factor 3)
